# HEMATEIN

Organism: Homo sapiens
Source: Probes & Drugs

Targets (8):
- ACE2 (angiotensin converting enzyme 2): cellular pActivity 5.0
- TST (thiosulfate sulfurtransferase): biochemical pActivity 4.92
- HSPD1 (heat shock protein family D (Hsp60) member 1): biochemical pActivity 5.44
- GROS: biochemical pActivity 5.84
- GPR35 (G protein-coupled receptor 35): cellular pActivity 4.96
- HSPE1 (heat shock protein family E (Hsp10) member 1): biochemical pActivity 5.44
- GROL: biochemical pActivity 5.84
- PTPN11 (protein tyrosine phosphatase non-receptor type 11): biochemical pActivity 5.19
